TMEM68
Homo sapiens, miEAA, NPInter mature

microRNAs (35):
- hsa-miR-1178-3p
- hsa-miR-1179
- hsa-miR-1206
- hsa-miR-125b-5p
- hsa-miR-136-3p
- hsa-miR-145-3p
- hsa-miR-200a-3p
- hsa-miR-200b-3p
- hsa-miR-2113
- hsa-miR-216a-3p
- hsa-miR-218-1-3p
- hsa-miR-221-3p
- hsa-miR-25-3p
- hsa-miR-26a-1-3p
- hsa-miR-26a-2-3p
- hsa-miR-302b-3p
- hsa-miR-302d-3p
- hsa-miR-330-3p
- hsa-miR-339-3p
- hsa-miR-363-5p
- hsa-miR-367-3p
- hsa-miR-378a-3p
- hsa-miR-378b
- hsa-miR-378c
- hsa-miR-422a
- hsa-miR-4319
- hsa-miR-432-3p
- hsa-miR-450a-1-3p
- hsa-miR-4644
- hsa-miR-490-3p
- hsa-miR-767-3p
- hsa-miR-890
- hsa-miR-92a-1-5p
- hsa-miR-92b-3p
- hsa-miR-936
